Organism: Homo sapiens
Source: Probes & Drugs

Targets (6):
- CNR1 (cannabinoid receptor 1): biochemical pActivity 5.24
- GPR55 (G protein-coupled receptor 55): biochemical pActivity 6.04
- HTR1A (5-hydroxytryptamine receptor 1A): cellular pActivity 4.81
- HTR6 (5-hydroxytryptamine receptor 6): cellular pActivity 5.43
- HTR7 (5-hydroxytryptamine receptor 7): cellular pActivity 4.85
- TP53 (tumor protein p53): biochemical pActivity 4.7

Compound: PD229104
